microRNA set: regulation of sequestering of calcium ion
Species: Mus musculus
Database: miEAA, miRPathDB GO Biological process mature

microRNAs (2):
- mmu-miR-16-5p
- mmu-miR-211-5p
